ZNF610 (zinc finger protein 610)
Homo sapiens, ChIP-Atlas target genes

Method: ChIP-seq peaks within 5 kb of the transcription start site, averaged over public experiments; at most 1,000 genes are listed

Genes ranked by mean peak score (1000):
SURF4, HIBADH, PTTG1IP, POLR3F, DZANK1, TPT1, CPEB1, PCID2, CUL4A, PSAP, MEAK7, GTPBP6, DLD, KRAS, TRAPPC10, DOK4, APLN, PRIM1, KAAG1, DCDC2, SEMA6D, TMEM52, CALML6, PTPN4, SEMA6A,
MTRNR2L1, MTHFD2L, ACTL6A, WDR62, THAP8, LMTK2, NEURL4, ZNF558, METTL26, GBA1, SERPINE1, PEX3, ADAT2, MOB1A, MANBAL, ODAD2, RPS27L, TRIB1, RBM8A, VMP1, PTRH2, SELENOM, RTN3, PAXBP1, TBC1D3K,
TBC1D3, GOLGA4, ARPC1A, GGNBP2, COL23A1, CD2BP2, SYS1, FAM117B, CHP2, CEP350, SHANK3, BMPR1A, SP3, CEP43, PCDHGB5, PCDHGA9, ZMYND8, RNF208, DCAF12, NEO1, NR4A1, P3H2, CTU1, KLHL9, CPT2,
ITM2C, GGPS1, ARID4B, NFYB, PLD3, C19orf47, SC5D, MMP16, IL13RA1, TM9SF1, RAB30, LOC102724652, CRYAA, MBD1, PIP4P1, SENP2, CNIH4, TXNIP, HERPUD1, MBD4, IFT122, POLR2J3, CSPP1, COPS5, MED4,
YTHDC2, ITGB3BP, EFCAB7, FAM106A, SCAPER, ATF6, CNNM2, PFDN2, NPEPPS, NIT1, BRWD1, SSTR5, ZNF292, VPS35L, TRAM1, FANCG, MTFR1, ERVH48-1, PSMD9, HPD, STYXL1, CAPNS1, PKN2, ZNF501, RAD52,
ARPP19, XRN2, MOB4, CCDC77, RAB8A, LAS1L, TBC1D3L, TBC1D3I, TBC1D3H, TBC1D3G, TBC1D3D, RAB18, MAP3K6, NAPRT, THPO, CHRD, POLR3B, TBC1D3F, ZNF862, CBX4, SLX9, ARHGEF12, CCAR1, MRPS23, SLC35E2B,
CFAP298-TCP10L, CFAP298, ZMPSTE24, HNRNPA0, CHGB, EXOC6B, CAAP1, MRPL45, OTUD7B, SF3A1, KMT2D, CCDC157, HIRIP3, PROSER3, HSPB6, NDUFB2, FBXL22, KPNA2, FAM219B, SOX6, C11orf58, TP53BP2, MIB2, SRCAP, LOC730183,
ELAC2, KIF5A, DCTN2, PRPH, OTULIN, ZNF383, FAM106B, RNASEH2C, FBXO27, ZSWIM7, TTC19, PGD, CLTA, TMEM106C, STAM2, UBR4, KCNC3, DNAJC9, CYP4F11, TTC23L, CEP120, NUP214, CMSS1, TYROBP, NFKBID,
HCST, GINS4, AHDC1, JADE2, GET3, TFB1M, ZFP30, TRDMT1, RNF220, CCDC200, H1-0, GCAT, SLC25A32, DCAF13, APC, ZNF571, ZNF540, KLHL32, CDC5L, ZKSCAN2, PSENEN, XPOT, NLGN1, AFAP1L1, CYSTM1,
CCAR2, C8orf58, PAF1, DHH, ZNF503, FGD4, ST3GAL2, MKRN2OS, SUMO2, ALG13, CASC3, PAIP2, KMT2B, GTF3C6, STXBP3, PRKAR1A, LSR, CDCA4, C1orf53, BCLAF1, MYBBP1A, GGT6, CNOT2, RSU1, LONP1,
CATSPERD, ZNF233, HNRNPM, ZNF790, ZNF451, KLHL20, ILF3, SFN, NCOA3, SMG9, SLC24A1, INTS14, ZNF227, TSC22D4, NYAP1, DMKN, ATG7, MTF2, JUNB, ZNF48, SEPTIN1, RMND1, MYL11, DCPH1, WAC,
IRX3, UBC, SYCP2L, LRP6, GCM2, HNRNPLL, RANBP9, PROX1, CNOT6, CHFR, SYNCRIP, NUF2, ATAD3A, ITFG2, MYH7B, GSS, DNAJC14, RDH5, ITGA7, BLOC1S1, INSYN1, KHDC1, TMEM14C, TATDN3, NSL1,
PHF12, MRPS11, MRPL46, ACSL1, SPRYD7, ATP6V0D1, AGRP, BOLA1, MED23, TXNDC12, TEX19, BTF3L4, ZNF526, DEDD2, ZNF260, SLC35F3, EMC2, CCNI, AJUBA, VPS29, UBE2Q1, TMEM222, RAD9B, RRP1B, MRM1,
HSF2BP, ZNF829, ZNF568, TNFRSF12A, THOC6, SMG7, HCFC1R1, H3-3B, ETFDH, C4orf46, KIFAP3, ARFGEF2, NME1-NME2, NME1, ARID3B, ABCB10, LIG4, ABHD13, CEP135, GTF2H2C_2, GTF2H2C, CNOT3, TMA16, RPL37, PRC1,
RPL7, RDH10, ATXN7L2, ATXN10, CZIB, FAM120B, TSHZ2, CCDC59, CABIN1, EPCIP, ZNF566, NDUFS7, DCLRE1B, AP4B1, ZNF644, SIRT1, AGO3, TFPT, PRPF31, NPDC1, ENTPD2, EIF2B3, RAB5A, PIK3R3, GINS3,
EFHB, COPS7A, WDR36, SUZ12, ZNF420, SPOP, HARS2, HARS1, POU2F1, ETFA, HEXA, ABI2, STUB1, JMJD8, CHMP3, KDM5C, GNB2, TRIP4, NAV2, LGMN, BRMS1L, TTC4, NOL7, CCSAP, NFYC,
ADGRL2, SPACA6, TXN2, PAFAH2, UIMC1, GOLGA1, HAGH, FAHD1, TRIM33, RAB12, MDM4, MTIF3, SPDYE14, SPDYE10, RAB11A, LUC7L, DNAJB12, GTF2H2, COL4A6, COL4A5, ZNF891, ZNF10, ZNF529, TPR, RCOR3,
ODR4, UBAP2L, SAMD4B, INO80C, GET1-SH3BGR, GET1, LTAP1, PPP4R3A, SH2D5, RPS12, KANSL2, SF3A3, DPY19L3, CREBL2, BHLHA9, TGIF1, SOX8, SMIM8, LY86, LMF1, FANCI, ETS2, DYRK3, CHD9, CCNC,
ANKRD63, SLC39A3, GPSM2, SNX15, CDON, USP32, P3H3, NRBF2, HSPA1B, GPR162, FEM1B, STX16, SP7, DDX3X, CLTC, PEX39, CSE1L, ZNF302, BORCS5, SLC38A1, SACM1L, CCDC174, RTL8B, EDN1, C2CD5,
TARBP2, MAP3K12, DRC8, VTA1, NMBR, WRN, TLR10, SPNS1, PURG, MPPED2, DHDDS, FRG2C, CDIP1, TCTN1, PLEKHG2, CNTNAP3, ZNF335, WTAP, SOD2, REV3L, TSGA10, COX10, C2orf15, ATF3, TEKT2,
SPON2, ADPRS, POLK, LAMP1, CERT1, AP1G1, EIF1AD, BANF1, ZNF793, UNK, TRMO, MAN2C1, BCL9, ZNF354B, CD320, TRIT1, SSBP1, ADSS2, YWHAZ, STARD6, SELENOW, HINT3, C18orf54, SMN2, SMN1,
KDM5B, ZBTB45, WHR1, SELENOH, ERBB3, DXO, ARRB2, RPL27, FAM117A, TAF11, STOML2, SCNM1, LYSMD1, DSTYK, ANKS1A, TAB1, EIF2D, DMRT3, SHC4, GTF2A1, CCDC6, LRCH4, FBXO24, DUX4, GOSR2,
PSME3, PCLO, DNAJA3, SUMF1, AQP11, STK26, PAX6, TFIP11, BTG2, OSBPL6, KTI12, DPP9, ZNF497, SZT2, RTN1, MED8, FBXW8, EXOC3L4, VGLL4, ERAL1, SMDT1, SIX2, EML2, CAMTA1, RP2,
HEXIM1, AURKAIP1, ZNF212, TTC13, SMG8, PKM, ECE1, SHF, PPIL2, ARHGAP19, USP37, GSTA4, CNOT9, CHMP1B, FAM156B, FAM156A, EIF3D, TTLL1, SUPT16H, LTA4H, LINGO1, WDR45B, RSPH4A, RBL1, MRPS31,
SND1, SHTN1, SAYSD1, SFSWAP, NSUN4, NRAS, GTF2H4, ZNF382, THAP10, PRRT2, PPP5D1P, PAGR1, LRRC49, DYNC2I2, CALM3, WDR11, UNC13B, C1orf74, BCAR3, ADAMTS3, TTI2, TNPO3, TMEM39B, IGF2BP3, COA6,
TGFBR3, HACD2, GPAM, FAM234A, CDCA8, AIRIM, ZNF773, UBOX5, FASTKD5, PHF23, C2orf42, PHF7, BAP1, AP3S2, PDAP1, M6PR, KLRG1, KAT5, HDHD3, CTSH, CNPY2, CCT2, BUD31, ZMYM3, QRFPR,
COX16, VPS50, HEPACAM2, GARIN5A, EMC10, TSFM, USP35, PALB2, KCTD21, DCTN5, AGPS, ZZEF1, SPAG4, KLHL18, KIF9, DHX40, CYB5D2, C17orf75, ZNF846, CNIH3, ZNF565, ZNF146, NOP16, MCC, HIGD2A,
EXO5, ERLIN2, TMEM259, NUDT8, CNN2, BRPF1, ZNF461, TPM3, TMEM248, RITA1, PPM1D, MTCH2, DDX54, POLR2J2, PLXNA2, MVK, CCT5, ATPSCKMT, TSNAX, OSGEP, PGBDF, APEX1, DYRK1B, COL6A1, ZNF740,
ZNF384, CSAD, TOMM40, PGGT1B, HOXB13, TIMM50, SUCLG1, PPP6R1, B4GALT1, ASCC3, SLF2, RABAC1, ZNF576, IRGQ, DUSP6, STX18, HTR5A, PGAP1, TOR1AIP2, TOR1AIP1, WDR18, WARS2, SSH2, EFCAB5, COG2,
ZNF768, WBP4, PHF20, MKRN1, ELF1, DDX41, CHMP7, ZNF585B, ZNF527, NDUFA2, IK, UCHL5, STX4, RO60, ZNF391, TUBG1, RETREG3, RBM42, IRAK1BP1, XPNPEP3, ST13, SH2B1, CYP20A1, ASH2L, ANXA7,
ZNF428, UTP3, MAP9, ATAD2, AGGF1, ZNF274, TIMM44, THUMPD3, MCOLN1, FRA10AC1, ATP2B1, RPS14, IFNAR1, FLYWCH2, DVL2, DCP1A, CANT1, TUT7, SLC12A2, RPS4X, PNPO, PLXNA4, ZNF570, ZNF569, ZBTB32,
SF3A2, PLEKHJ1, CFLAR, CATSPERG, PSMD8, IRF2BP2, DENR, TENT5C, USP17L22, USP17L20, UBB, MEGF8, CCDC97, C6orf89, VPS13B, ZNF75A, TIGD7, RPL5, POLR2E, KRTDAP, DLAT, ZNF181, WASHC2A, IL26, ACTN2,
TXNL1, PNPLA6, NFIA, FOXJ1, ZFP69B, USE1, PCBP2, FNTB, ZNF165, SNX14, RIMKLB, KNTC1, USP9X, MPI, DCP1B, ARHGAP5, ZNF284, SCGB1C1, MFSD1, IMPA2, ZSCAN31, ZKSCAN3, RBBP5, ZNF345, TIMM10B,
SYMPK, RNASEK, FOXA3, BACC1, ARFIP2, BMS1, TRAPPC9, RFX1, IFT38, C16orf90, ZDHHC13, NUP155, COL26A1, CMTM3, CCDC107, DYNC1I1, XTBD1, ALDOA, ZNF3, TOB2, CFAP92, CAMK1D, RBM22, KLHL12, EXO1,
CYTH1, CDK5RAP1, SOCS2, PAK1IP1, NKX2-1, COQ10A, C6orf52, ASIC4, SLC8A2, SIK2, LNPEP, HIGD2B, CRH, BBS4, SRSF11, RIC8B, IPO13, KCTD5, ZFP82, TPCN1, THOC1, SMPDL3A, SDHAF3, PRAF2, FCMR,
CYREN, CIZ1, YBEY, PDCD6IP, MCM3AP, HACL2, EBF1, ARHGEF1, TDP2, RRN3, PSD, OXSR1, FBXL15, ACOT13, TTC1, MTOR, LCMT2, FOXJ3, MAPDA, USP16, RBM45, PDK1, PDE11A, CTDSP1, COMMD4,
AUNIP, ZNF567, VPS52, SRFBP1, RSPH3, RPS18, RPF1, IRF9, GABPB2, B3GALT4, SDHAF4, RPS26, RHBDD1, PTPRH, CHD1, TMBIM4, NUP188, NOL10, DPP8, DOLK, FIMP1, ZNF248, ZCWPW1, PCDH1, MSL2,
MEPCE, GABPA, EIF5A2, EIF2S2, ATP5PF, TUBG2, PMVK, RTTN, LARP1, USPL1, RHBDL1, PHF6, LIMD1, HMGB1, FAM133B, WDR87, SLC2A11, SIPA1L3, PPIL1, HMGA2, VAMP1, USP44, METTL9, KDM8, POFUT3,
DPY19L4, C10orf88, RNPS1, HNRNPD, CDK8, BCL10, ATP5MC2, VPS26C, SPEF2, MRPL4, MDGA1, ZNRD2, STAT6, SAP18, NDUFB7, GABARAP, FAM89B, WNT7B, TPRG1L, TPBG, ANO6, TMEM242, PNMA2, PFDN4, ESCO2,
DPYSL2, TTBK1, ISYNA1, ECH1, CCDC88A, MTRFR, ZNF687, VPS33A, SMARCC2, SEZ6, LONRF1, IQSEC3, FAM24B, CCNE1, SKP2, RPP14, NRDE2, LMBRD2, HTD2, HDDC2, ERAP1, SLC25A23, LGR6, CRB3, ZNF221
